GO term: clathrin light chain binding
Species: Saccharomyces cerevisiae S288C
Database: Gene Ontology annotations
Description: Binding to a clathrin light chain.
Identifier: GO:0032051
Parent terms: is a clathrin binding
Aspect: molecular function
Evidence codes: IBA biological aspect of ancestor; IEA electronic annotation

Genes annotated directly (1):
- CHC1 (clathrin heavy chain): enables, IEA; IBA
